C-type glycerophospholipase activity
Aspergillus nidulans FGSC A4, Gene Ontology annotations

A glycerophospholipase activity that cleaves the first phosphodiester bond between the phosphate and glycerol, producing a mono- or a diacylglycerol, depending on whether the substrate is a lysoglycerophospholipid or a glycerophospholipid.

Identifier: GO:0004629
Synonyms: C-type phospholipase activity; phospholipase C activity
Parent terms: is a glycerophospholipase activity; is a phosphoric diester hydrolase activity
Child terms with annotated genes: phosphatidylinositol-4,5-bisphosphate phospholipase C activity (3)
Aspect: molecular function
Evidence codes: IBA biological aspect of ancestor

Genes annotated directly: enables, IBA (5):
- ANIA_02336 (putative phosphatidylglycerol specific phospholipase C)
- ANIA_04055 (acid phosphatase PHOa)
- ANIA_07142 (protein pacA)
- ANIA_07691 (protein plcB)
- ANIA_08546 (putative phosphatidylglycerol specific phospholipase)

Further genes annotated to more specific terms (3):
- ANIA_00664 (protein plcA)
- ANIA_02947 (putative phosphoinositide-specific phospholipase C)
- ANIA_08812 (putative ABC transporter)
